# circadian rhythm

Organism: Mus musculus
Source: Gene Ontology annotations
Aspect: biological process
Evidence codes: IBA biological aspect of ancestor; IDA direct assay; IEA electronic annotation; IEP expression pattern; IGI genetic interaction; IMP mutant phenotype; ISO sequence orthology; ISS sequence or structural similarity; TAS traceable author statement

Any biological process in an organism that recurs with a regularity of approximately 24 hours.

Genes annotated directly (84):
- Aanat (arylalkylamine N-acetyltransferase): involved in, ISS; IBA; IEA; ISO
- Ep300 (E1A binding protein p300): involved in, IDA PMID:14645221
- Prf1 (perforin 1 (pore forming protein)): involved in, ISO
- Per2 (period circadian clock 2): acts upstream of or within, IDA PMID:12843397 | involved in, IEP PMID:14645221; IEP PMID:19217292; IEP PMID:19740747; IEP PMID:23785138; 1 more
- Prkg2 (protein kinase, cGMP-dependent, type II): acts upstream of or within, IMP PMID:12725729
- Rbm4b (RNA binding motif protein 4B): involved in, IDA PMID:17264215; IBA
- Slc6a4 (solute carrier family 6 (neurotransmitter transporter, serotonin), member 4): involved in, ISO; IEA
- Cry2 (cryptochrome circadian regulator 2): acts upstream of or within, IMP PMID:12024206; IMP PMID:17264215 | involved in, IMP PMID:20123978; IMP PMID:29561690
- Ngfr (nerve growth factor receptor (TNFR superfamily, member 16)): involved in, IEP PMID:23785138
- Thrap3 (thyroid hormone receptor associated protein 3): involved in, IEP PMID:24043798
- Mettl3 (methyltransferase 3, N6-adenosine-methyltransferase complex catalytic subunit): involved in, IMP PMID:24209618
- Clock (clock circadian regulator): acts upstream of or within, IMP PMID:12024206; IDA PMID:12897057; IMP PMID:8171325 | involved in, IEP PMID:14645221; IEA
- Npas2 (neuronal PAS domain protein 2): involved in, IEP PMID:14645221; IEA
- Fas (Fas cell surface death receptor): involved in, IEP PMID:23785138
- Id1 (inhibitor of DNA binding 1, HLH protein): involved in, IEP PMID:19217292
- Nr0b2 (nuclear receptor subfamily 0, group B, member 2): involved in, ISS; IEA; ISO
- Nampt (nicotinamide phosphoribosyltransferase): involved in, IEP PMID:19299583
- Lgr4 (leucine-rich repeat-containing G protein-coupled receptor 4): involved in, IEP PMID:24353284
- Bmal2 (basic helix-loop-helix ARNT like 2): acts upstream of or within, ISO
- Csnk1e (casein kinase 1, epsilon): acts upstream of or within, TAS PMID:12024206
- Id3 (inhibitor of DNA binding 3): involved in, IEP PMID:19217292
- Crem (cAMP responsive element modulator): involved in, IEP PMID:23443664
- Prok2 (prokineticin 2): acts upstream of or within, IDA PMID:12024206
- Id4 (inhibitor of DNA binding 4): involved in, IEP PMID:19217292
- Srebf1 (sterol regulatory element binding transcription factor 1): involved in, IEP PMID:19786558
- Bdnf (brain derived neurotrophic factor): involved in, IEP PMID:23785138
- Klf10 (Kruppel-like transcription factor 10): involved in, IEP PMID:20070857
- Rbm4 (RNA binding motif protein 4): involved in, IBA
- Col6a1 (collagen, type VI, alpha 1): acts upstream of or within, IMP PMID:26945058
- Scn10a (sodium channel, voltage-gated, type X, alpha): involved in, IMP PMID:25101983
- Ntrk2 (neurotrophic tyrosine kinase, receptor, type 2): involved in, IEP PMID:23785138; IEA
- Kcnma1 (potassium large conductance calcium-activated channel, subfamily M, alpha member 1): acts upstream of or within, IMP (occurs in suprachiasmatic nucleus) PMID:16845385
- Scn11a (sodium channel, voltage-gated, type XI, alpha): involved in, IMP PMID:25101983
- Mtnr1a (melatonin receptor 1A): acts upstream of or within, TAS PMID:8923472
- Mtnr1b (melatonin receptor 1B): acts upstream of or within, TAS PMID:8923472
- Noct (nocturnin): involved in, IEP PMID:20685873; IEP PMID:22073225; IEA
- Bhlhe40 (basic helix-loop-helix family, member e40): involved in, IEP PMID:19786558; ISS; IEA; ISO
- Igf1 (insulin-like growth factor 1): involved in, IEP PMID:20685873
- Ntrk1 (neurotrophic tyrosine kinase, receptor, type 1): involved in, IEP PMID:23785138; IEA
- Atoh7 (atonal bHLH transcription factor 7): acts upstream of or within, IMP PMID:12451142
- Prokr2 (prokineticin receptor 2): acts upstream of or within, IDA PMID:12024206 | involved in, IBA
- Creb1 (cAMP responsive element binding protein 1): involved in, IDA PMID:20852621; IEA
- Nos2 (nitric oxide synthase 2, inducible): involved in, IEP PMID:22073225
- Ndufa9 (NADH:ubiquinone oxidoreductase subunit A9): involved in, ISS; IEA; ISO
- Atp1a3 (ATPase, Na+/K+ transporting, alpha 3 polypeptide): acts upstream of or within, IGI with Agrn PMID:22520507
- Abcg2 (ATP binding cassette subfamily G member 2 (Junior blood group)): acts upstream of or within, IDA (occurs in small intestine) PMID:22396548
- Nfil3 (nuclear factor, interleukin 3, regulated): involved in, IEA; IBA
- Timeless (timeless circadian clock 1): involved in, IEP PMID:10231394; IEP PMID:23418588
- Setx (senataxin): acts upstream of or within, IMP PMID:22767893
- Agrn (agrin): acts upstream of or within, IGI with Atp1a3 PMID:22520507
- Id2 (inhibitor of DNA binding 2): involved in, IEP PMID:19217292; IEP PMID:19740747
- Suv39h2 (suppressor of variegation 3-9 2): involved in, IMP PMID:24413057
- Per3 (period circadian clock 3): acts upstream of or within, IDA PMID:12843397 | involved in, IEA
- Dhx9 (DExH-box helicase 9): acts upstream of or within, IMP (occurs in fibroblast) PMID:22767893
- Gsk3b (glycogen synthase kinase 3 beta): involved in, IMP PMID:20123978
- Impdh2 (inosine monophosphate dehydrogenase 2): involved in, ISS; IEA; ISO
- Scn9a (sodium channel, voltage-gated, type IX, alpha): involved in, IMP PMID:25101983
- Ntrk3 (neurotrophic tyrosine kinase, receptor, type 3): involved in, IEP PMID:23785138; IEA
- Ass1 (argininosuccinate synthetase 1): involved in, IDA PMID:28985504; IEA; ISO
- Suv39h1 (suppressor of variegation 3-9 1): involved in, IMP PMID:24413057
- Trp53 (transformation related protein 53): involved in, IEP PMID:24051492
- Nfilz (NFIL3 like basic leucine zipper): involved in, IBA
- Hdac1 (histone deacetylase 1): involved in, IDA PMID:24736997
- Dyrk1a (dual-specificity tyrosine phosphorylation regulated kinase 1a): involved in, IMP PMID:20123978
- Sirt1 (sirtuin 1): involved in, IEP PMID:18662546
- Dbp (D site albumin promoter binding protein): acts upstream of or within, TAS PMID:12024206
- Ngf (nerve growth factor): involved in, IEP PMID:23785138
- Nono (non-POU-domain-containing, octamer binding protein): involved in, ISS; ISO; IEA
- Atf5 (activating transcription factor 5): involved in, IEP PMID:21768648
- Nr1d1 (nuclear receptor subfamily 1, group D, member 1): acts upstream of or within, IDA PMID:12150932 | involved in, IEP PMID:14645221; IEA
- Dpyd (dihydropyrimidine dehydrogenase): involved in, ISO
- Prokr1 (prokineticin receptor 1): acts upstream of or within, TAS PMID:12024206 | involved in, IBA
- Prok1 (prokineticin 1): acts upstream of or within, TAS PMID:12024206
- Atf4 (activating transcription factor 4): involved in, IEP PMID:21768648
- Mttp (microsomal triglyceride transfer protein): involved in, IEP PMID:24353284
- Prox1 (prospero homeobox 1): involved in, IEP PMID:23723244
- Bmal1 (basic helix-loop-helix ARNT like 1): acts upstream of or within, IMP PMID:11163178; IDA PMID:12024206; IDA PMID:12150932; IDA PMID:12843397; 3 more | involved in, IEP PMID:14645221; IEP PMID:19217292; IEP PMID:19740747; IDA PMID:31294688; 2 more
- Ncoa2 (nuclear receptor coactivator 2): involved in, IEP PMID:24529706
- Cyp7b1 (cytochrome P450, family 7, subfamily b, polypeptide 1): involved in, ISO
- Hs3st2 (heparan sulfate (glucosamine) 3-O-sulfotransferase 2): involved in, ISO; IEA
- Cry1 (cryptochrome circadian regulator 1): acts upstream of or within, IMP PMID:12024206; IDA PMID:12843397; IMP PMID:17264215 | involved in, IEP PMID:23133559; IMP PMID:29561690
- Per1 (period circadian clock 1): acts upstream of or within, TAS PMID:12024206 | involved in, IEP PMID:14645221; IEP PMID:19740747; IEP PMID:20106950; IEP PMID:23133559; 4 more
- Bhlhe41 (basic helix-loop-helix family, member e41): involved in, IEP PMID:19786558; IEA
- Ddx5 (DEAD box helicase 5): acts upstream of or within, IMP (occurs in fibroblast) PMID:22767893

Genes annotated directly: involved in, IEA (17):
Agrp, Becn1, Cartpt, Cldn4, Crx, Elovl4, F7, Htr7, Jun, Jund, Lep, Nr1d2, Nrip1, Pax4, Rpe65, Star, Top1

Further genes annotated to more specific terms (69):
Ppp1cb, Maged1, Mup5, Ahr, Six3, Hdac3, Rora, Mup11, Gpr157, Rai1, Nlgn3, Mapk10, Pml, Mup1, 2510009E07Rik, Egr1, Kdm2a, Mup3, Drd3, Kdm5a, Gpr176, Cntnap2, Naglu, Zpbp2, Gabrb3,
Hnrnpd, Cavin3, Prmt5, Ankfn1, Ppp1ca, Mc3r, Mup2, Ogt, Kdm8, Rorc, Ahcy, Btbd9, Nms, Sirt6, Pln, Ces1d, Hnrnpu, Ppara, Zfhx3, Ppp1cc, Hnf1b, Nudt12, Pten, Mybbp1a, Pasd1,
Drd2, Ncor1, Mycbp2, Mup4, Tnfrsf11a, Hdac2, Csnk1d, Mta1, Ciart, Hcrtr2, Bloc1s6, Gfpt1, Huwe1, Kmt2a, Kcnd2, Rogdi, Ppargc1a, Usp2, Relb

Identifier: GO:0007623
Synonyms: circadian process
Parent terms: is a rhythmic process
Child terms with annotated genes: circadian regulation of gene expression (71); circadian behavior (38); circadian temperature homeostasis (4); circadian regulation of translation (2)
